D4 dopamine receptor binding
Canis lupus familiaris, Gene Ontology annotations

Binding to a D4 dopamine receptor.

Identifier: GO:0031751
Parent terms: is a dopamine receptor binding
Aspect: molecular function
Evidence codes: IBA biological aspect of ancestor; IEA electronic annotation

Genes annotated directly (1):
- CLIC6 (chloride intracellular channel 6): enables, IBA; IEA
